Organism: Homo sapiens
Source: Enrichr library GWAS Catalog 2025
Set type: genes mapped to variants associated with a trait
Resource: https://www.ebi.ac.uk/gwas

Genes (54):
- ADAM23 (ADAM metallopeptidase domain 23)
- ADAMTSL3 (ADAMTS like 3)
- ADCY3 (adenylate cyclase 3)
- ALKAL2 (ALK and LTK ligand 2)
- BCDIN3D (BCDIN3 domain containing RNA methyltransferase)
- BDNF (brain derived neurotrophic factor)
- CADM1 (cell adhesion molecule 1)
- CDH18 (cadherin 18)
- CERS3 (ceramide synthase 3)
- CMKLR2 (chemerin chemokine-like receptor 2)
- CYP2E1 (cytochrome P450 family 2 subfamily E member 1)
- ELP3 (elongator acetyltransferase complex subunit 3)
- FAIM2 (Fas apoptotic inhibitory molecule 2)
- FAM120A (family with sequence similarity 120 member A)
- FPGT-TNNI3K (FPGT-TNNI3K readthrough)
- FTO (FTO alpha-ketoglutarate dependent dioxygenase)
- GALNT10 (polypeptide N-acetylgalactosaminyltransferase 10)
- GFRAL (GDNF family receptor alpha like)
- GNAI3 (G protein subunit alpha i3)
- GNPDA2 (glucosamine-6-phosphate deaminase 2)
- GPR139 (G protein-coupled receptor 139)
- GPR61 (G protein-coupled receptor 61)
- GPRC5B (G protein-coupled receptor class C group 5 member B)
- GRM4 (glutamate metabotropic receptor 4)
- HMGA2 (high mobility group AT-hook 2)
- HOXB6 (homeobox B6)
- ISL1 (ISL LIM homeobox 1)
- LMX1B (LIM homeobox transcription factor 1 beta)
- LUZP2 (leucine zipper protein 2)
- MAPK3 (mitogen-activated protein kinase 3)
- MC4R (melanocortin 4 receptor)
- METTL15 (methyltransferase 15, mitochondrial 12S rRNA N4-cytidine)
- MFAP3 (microfibril associated protein 3)
- NEDD4L (NEDD4 like E3 ubiquitin protein ligase)
- NEGR1 (neuronal growth regulator 1)
- OLFM4 (olfactomedin 4)
- PCDH15 (protocadherin related 15)
- PEX5L (peroxisomal biogenesis factor 5 like)
- PHF2 (PHD finger protein 2)
- POMK (protein O-mannose kinase)
- PPARD (peroxisome proliferator activated receptor delta)
- PRKD1 (protein kinase D1)
- PRRC2A (proline rich coiled-coil 2A)
- RAB27B (RAB27B, member RAS oncogene family)
- RMI1 (RecQ mediated genome instability 1)
- SEC16B (SEC16 homolog B, endoplasmic reticulum export factor)
- SLC39A8 (solute carrier family 39 member 8)
- SLC45A3 (solute carrier family 45 member 3)
- SP2 (Sp2 transcription factor)
- TET1 (tet methylcytosine dioxygenase 1)
- TFAP2B (transcription factor AP-2 beta)
- TMEM18 (transmembrane protein 18)
- TNNI3K (TNNI3 interacting kinase)
- UGGT1 (UDP-glucose glycoprotein glucosyltransferase 1)

Gene set: CHILDHOOD BODY MASS INDEX
